maxillary palp basiconic sensillum
Drosophila melanogaster, FlyBase phenotype annotations (phenotypic class, or the anatomical structure affected)

Olfactory basiconic sensillum of the maxillary palp. The surface of the sensillum is perforated by numerous pores, arranged along a complicated pattern of branched lines, connecting to a lymph space innervated by branched dendrites from two ORNs. These sensilla are located predominantly on the distal half of the dorsal surface and the lateral edge of each maxillary palp.

Identifier: FBbt:00004159
Synonyms: maxillary palp sensillum basiconicum; pb
Parent terms: is a maxillary palp sense organ; is a olfactory sensory organ; is a basiconic sensillum; is a adult head sensillum

Genes whose perturbation gives this phenotype (5):
- Osi23 (Osiris 23): Osi23<1> PMID:31006566; Osi23<2> PMID:31006566
- acj6 (abnormal chemosensory jump 6): acj6<6> PMID:10069339
- ato (atonal): ato<1> PMID:9189759
- lz (lozenge): lz<3> PMID:9011067; lz<spm2a> PMID:8295076; lz<235> PMID:8719770; 6 more
- mir-279 (mir-279 stem loop): mir-279<S096207> PMID:18309086
